Organism: Homo sapiens
Source: Enrichr library BioPlex 2017
Set type: proteins that physically interact with the named protein or belong to its complex
Resource: http://bioplex.hms.harvard.edu/

Genes (19):
TM2D2, ENTREP3, TRPM8, SLC17A2, SLC4A8, GABRA6, HTR3A, SLC13A2, ATP2B2, LRRTM1, MRAP2, ENTREP1, TMEM107, PTH1R, SLC45A2, RNF185, YIPF3, ZNRF4, PCDHAC2

Set: PCNXL3
